OVCAR-8
Homo sapiens, Harmonizome dataset GDSC Cell Line Gene Expression Profiles

Set type: cell line
Association: gene-cell line associations by differential expression of gene across cell lines
Measurement: gene expression by microarray

High expression (105):
MAEA, OR7E19P, TTC27, SLC35A3, TRIM37, VPS13A, HSPB2, PAFAH1B1, BTG3, TCP11, RWDD2A, PTGER1, ZNF7, HCFC1R1, PTPN4, CCDC93, PPP2CB, SEPTIN10, CFB, PRSS21, HSF2BP, TMEM177, CYB5R4, EED, DCLRE1B,
PLCB4, HSD17B6, CRY1, FOXD1, SYNGR3, FHL2, PRDM4, LDHC, LRRC36, RTCA, CDA, CAND2, USP25, PTK2, SYCP1, GNAL, DMTF1, SIM1, SIRT5, SNAPC1, RNGTT, TRIM58, TMEM14B, AZI2, CASP4,
TACR2, SOX30, IL6, NUDT6, PWP1, PGM3, RPL23AP7, CCL20, DPH5, IL18, DR1, PSG7, ANKRD6, RBM22, RFPL1S, EIF5B, DNAAF11, UBXN8, HSPA13, PDE6B, CUL5, THAP1, FUBP1, TNF, KCNJ8,
HOXD12, BTBD8, ZNF143, FHIT, SLC35A1, MRPS28, PSMA5, CSNK2B, DYNC1LI2, TCEAL2, LRRC8E, UBE2V2, FAHD2A, INTS8, DENND2A, PAQR3, PEX2, CDYL, MTO1, AEBP1, BCAS2, METTL4, ZNF157, UNC50, CRELD1,
ZNF250, NOTCH4, CETN3, CCDC90B, GLMN

Low expression (280):
LPCAT1, PDCD10, ACADSB, NF2, EMD, PMCHL1, OR2B2, PDGFB, IPO13, MYH7, RIF1, SLC12A2, GPX2, PIP, AGA, SAGE1, SORL1, SI, PRSS1, BMP6, KCND3, PRPF40A, MMP10, MIA2, ARF5,
DAAM2, NKIRAS2, KCNIP4, PAX3, TRIM66, LOC644450, GZMA, HTR1D, CHRNA10, TBX10, F2RL1, ZNF484, MYOT, ORC5, EFS, RPS6KC1, PRY, ICOS, CRYBG2, F13B, CBLL1, SCGB1D2, METTL16, NOL6, DFFB,
DGCR8, HR, MIER2, HUS1, SC5D, GADD45G, SMR3B, FCER2, LCP2, KCNS3, UBB, ZNF440, IL17A, SAA3P, EXOSC1, ALDH3A1, SSX1, KLF8, DRD3, CPT1A, HDC, LAT, MBNL3, HTR6, TRPA1,
UBE2NL, BCL2L11, AUTS2, SMG7, DEPDC5, ASPN, NMBR, ANGPT2, ATMIN, ZNF286A, TTTY15, AUP1, PIGA, YOD1, SCUBE2, TSSK2, CD33, KIT, CEND1, KCNK2, CACNA1D, UGT2B15, LOC51145, COL15A1, CTAGE1,
PRKRIP1, PPEF1, RBM28, GLG1, ACTL6B, RLN2, GOLIM4, TMT1A, ZMYM5, MYH11, DHX34, ENOSF1, PER2, FOXL1, RGS7, ADAM2, FOXN2, P2RY13, NENF, TNFRSF1B, TCN1, DDX25, CCR8, PTH, PRCC,
PRF1, AKR1D1, HSD17B2, CKM, IRX4, NEB, EFHC2, GABRR1, PFKL, MAPKAP1, KLRC4, IMPDH1, CADM1, PDE12, ANKRD53, SEZ6L, TERF2IP, SPAG11B, CCN6, FPR3, IL20RA, KLHL21, RAPGEF4, PBOV1, FMO6P,
HSPB3, RFXAP, TNR, C1QB, HAAO, GFRA2, ARSD, CYP4F8, S1PR2, TCL6, NFYC, SCN9A, SND1, TRAIP, PADI4, YJU2, ADAT1, SIRT7, CSHL1, FCGBP, KRT9, PRDM9, AOAH, ST6GALNAC5, GPR183,
MLANA, LILRB1, ZNF747, FGF21, TDRD12, GCC1, OR7C1, PDE11A, ARFGAP2, CCDC70, MTNR1B, NAT2, POLR2J, PRM1, E2F2, MUC4, XAB2, AMBN, APH1A, SF3B4, PARL, EPX, IL2RA, PDE6C, COL19A1,
CCL18, PSMC2, HRH2, SYT11, CRYGB, SH3BP1, DGKB, PRR15L, HPSE2, BET1L, MYCN, NKX6-1, PSMD7, NRXN1, ASCC2, PEX11B, ZBTB33, H1-6, XAF1, RIMBP2, EIF1AY, CAMK1G, NEUROD1, MAZ, PSME4,
MRPL23, KNG1, PSMD3, LGALS2, AVIL, ZBED2, AGRP, DCTN5, FCMR, UNC45A, MXD1, FRK, ARL5A, UTP14A, PRPF3, CCNT1, EBF2, GALR2, FBXO40, XRCC3, PDK4, OR10H3, GABRQ, PON3, HDAC1,
LSM5, CCL13, GRM7, ZMYM2, GPR31, OXCT2, KCNJ16, ADAM7, PGBD5, DNAJA4, CCL8, DLGAP1, TUBB1, DRD1, VPS45, RCOR3, ITPKC, CRMP1, PCNP, CD5L, PRODH2, FSCN2, BFSP2, GABRP, IFNA4,
ABCF3, TRAC, CKMT2, EDC3, MAP3K1
